fan-shaped body layer 1
Drosophila melanogaster, Alliance of Genome Resources curated wild-type expression

Ventral-most layer of the fan-shaped body.

Identifier: FBbt:00007487
Synonyms: fan shaped body layer 1
Parent terms: is a fan-shaped body layer; part of adult ventral fan-shaped body

Genes expressed here (1):
- gce (germ cell-expressed bHLH-PAS): (adult stage, in situ reporter) PMID:28522854
